Organism: Homo sapiens
Source: Probes & Drugs

Targets (6):
- KLK5 (kallikrein related peptidase 5): biochemical pActivity 5.89
- FFP: biochemical pActivity 4.1
- HSD17B10 (hydroxysteroid 17-beta dehydrogenase 10): biochemical pActivity 4.4
- MAPK1 (mitogen-activated protein kinase 1): biochemical pActivity 4.8
- KLK7 (kallikrein related peptidase 7): biochemical pActivity 6.64
- KDM4E (lysine demethylase 4E): biochemical pActivity 4.4

Compound: PD119466
